CC2D1B
Homo sapiens, miEAA, miRTarBase mature

microRNAs (39):
hsa-miR-4749-5p hsa-miR-4452 hsa-miR-1251-3p hsa-miR-4293 hsa-miR-4781-5p hsa-miR-2277-3p hsa-miR-340-3p hsa-miR-548c-3p hsa-miR-4706 hsa-miR-4684-5p hsa-miR-183-3p hsa-miR-4763-3p hsa-miR-6794-5p hsa-miR-6889-5p hsa-miR-132-3p hsa-miR-6722-3p hsa-miR-4723-5p hsa-miR-1909-3p hsa-miR-653-5p hsa-miR-4524a-3p hsa-miR-6777-5p hsa-miR-7111-5p hsa-miR-6827-3p hsa-miR-6721-5p hsa-miR-3175
hsa-miR-4674 hsa-miR-486-3p hsa-miR-4635 hsa-miR-4716-3p hsa-miR-4437 hsa-miR-6798-5p hsa-miR-1207-5p hsa-miR-5090 hsa-miR-6870-5p hsa-miR-6849-3p hsa-miR-7150 hsa-miR-494-3p hsa-miR-5698 hsa-miR-6775-5p
